ZNF786 (zinc finger protein 786)
Homo sapiens, ChEA3 tissue library, adipose

Content: genes co-expressed with the factor in samples of this tissue

Co-expressed genes (300):
TPI1P1 PSMC1P2 ZNF285 TUBBP1 EEF1A1P33 DAW1 LRRC19 NKX3-1 UNC93B3 RP11-234A1.1 RPS13P2 MIP TAGLN2P1 RPS4XP13 RPS7P1 Z69890.1 RP11-451G4.2 EPHX4 CTB-60B18.10 C10orf67 RP11-101E3.5 ABC13-47656900H15.1 TNRC18P3 RPL7P10 EEF1A1P25
CYP51A1P2 NEUROD1 RP11-603J24.7 RP11-571F15.3 RP11-548H18.2 RP3-347M6.2 RPL6P2 LPAR3 RP11-109N23.5 AP000357.4 RP11-525E9.1 AC004076.9 MTRF1LP2 PTGES3P3 UBE2V1P9 MDGA2 THRAP3P1 RP11-159K7.1 RP11-349G13.3 RP11-375N9.2 HMGN1P30 RP11-694O4.1 HTATSF1P1 MEIOSIN MKI67P1
YBX2P1 OR7E21P OR4F6 RP11-179A10.2 KRTAP5-4 DNAJC19P1 OR7E55P STK33P1 CH507-42P11.1 OR7E148P IL1RAPL1 SERBP1P5 PRAMEF17 OTUD4P1 CCNL2P1 PHF5AP1 RP11-680E19.1 CBX1P2 TBC1D3JP RP4-673D20.6 TUBBP2 AC140076.1 USP27X SEC63P2 SMIM18
BRD7P1 SLC35G3 RP5-928E24.4 RP11-567O18.1 RP3-455H14.1 TAS2R3 AKNAD1 CTD-2017C7.3 AC009948.7 RP11-356C4.6 EEF1A1P31 STPG2 SLC13A1 NOL4 AANAT FTH1P7 NIFKP4 WI2-89927D4.1 RP11-423E7.1 AC008686.1 NRBF2P5 CRB1 RP1-179N16.3 ABC7-42418200C9.1 SERPIND1
CENPUP2 RBMXP4 AC138517.6 UBTFL11 FTH1P11 AOC1 NUCLEOLINP1 KB-1980E6.2 TPT1P4 GBA3 FAM74A4 NLGN3 RP11-820K3.2 AC005752.10 RP11-72K17.1 RP11-47F1.1 CFAP107 FTOP1 GJA1P1 KRT18P5 POU2F3 OPRK1 RPL7P21 GP1BA RP11-756P10.3
TNFSF15 TMEM121B PEAK3 RP1-34L19.1 ZNF625 RP11-484L7.1 AC083899.1 NFE2L3P1 CA14 CTD-2521M24.13 AP004289.2 MTCO3P11 LIN52 NR6A1 ALG1L1P COL19A1 CDKL4 RBFOX3 AKAP3 ATP2C2 KCTD9P1 SERAC1 BIRC7 GDAP1L1 AC074141.3
PRKCZ RBM22P2 ATP8A2 TTC39C PLD5 ARGFXP1 B3GALT1 TATDN2P3 AGBL2 DPY19L2P3 BPNT1 HNF4A RP11-542C16.2 RP11-553P9.1 C17orf67 BCORP1 SLC18A1 MIX23 ZNF492 DSTNP1 AICDA TAT LCA5L MKRN9P WBP2NL
SYCP3 MARVELD2 TNIP3 FAM186B DPP6 RPL7P9 MMACHC TMEM239 MIA2 CSPG5 RP1-296G17.3 HMGN2P3 SUCLG2P4 MED19 BEND2 AL031664.1 HDAC1P2 DR1 HSPA1B ADD2 PPIL6 RNF39 CTD-2370N5.3 RNASEH2B CACNA1A
SULT1A1 CD3G DPF3 EFR3B CDKL1 RP11-15G8.1 SLC25A48 RNASEH1 FGF8 CFAP157 SLC30A7 MIMS1 AGAP14P KCTD4 ARHGAP44 GPATCH2 AUNIP SLC60A2P1 SLC26A4 ZNF280B RTL10 VMAC LANCL3 DYNLT2 FBXO21
XKR4 MIR1915HG VRK3 EEF1A1P11 TFAP2B CYCSP35 BTBD9 STK31 METTL2A STXBP4 PPM1N CCR4 CNOT9 CLC CCNB3P1 TBC1D7 ELAVL3 KCNJ3 GBP1P1 KIF3B ETFBKMT DCLRE1C POLR1C LRRC37A STAG2
TIMM50 EMX2 TRIM63 BEND3 SLX4IP DLGAP1 BTNL8 RP11-44F14.1 GLMN PGBD4 CELF5 PSMC1P10 AC012454.4 LAMB4 ANKRD13D DCUN1D3 SHISA2 TRIM59 NDE1 B3GAT2 PIP5KL1 SAMD12 RPGRIP1 MYO15A ZNF546
STRIP2 SEZ6L2 B4GALT1 BCDIN3D SCUBE1 INTS6 SHROOM1 CTD-2062F14.2 SH3TC2 PPIAL4G FGF18 RSRC1 CACNA1E MYO3B RP11-354K4.1 MYH7B OR7E126P RP11-358L22.2 ZSWIM1 ZNF317 TPH1 WNT3 DDX11L9 ALG14 ZNF48
